Negative Regulation of G Protein-Coupled Receptor Signaling Pathway (GO:0045744)
Homo sapiens, Enrichr library GO Biological Process 2026

Set type: genes annotated to a Gene Ontology biological process
Resource: http://www.geneontology.org/

Genes (55):
- RGS7 (regulator of G protein signaling 7)
- GRK3 (G protein-coupled receptor kinase 3)
- RGS4 (regulator of G protein signaling 4)
- SERPINE1 (serpin family E member 1)
- DRD2 (dopamine receptor D2)
- RGS2 (regulator of G protein signaling 2)
- AGRP (agouti related neuropeptide)
- BECN2 (beclin 2)
- RGS8 (regulator of G protein signaling 8)
- ADRB3 (adrenoceptor beta 3)
- CRY1 (cryptochrome circadian regulator 1)
- ASIP (agouti signaling protein)
- YWHAB (tyrosine 3-monooxygenase/tryptophan 5-monooxygenase activation protein beta)
- GRK6 (G protein-coupled receptor kinase 6)
- PDE4D (phosphodiesterase 4D)
- MGRN1 (mahogunin ring finger 1)
- APLP1 (amyloid beta precursor like protein 1)
- ROBO1 (roundabout guidance receptor 1)
- CCL5 (C-C motif chemokine ligand 5)
- PDE3B (phosphodiesterase 3B)
- RGS20 (regulator of G protein signaling 20)
- KLK14 (kallikrein related peptidase 14)
- PDE2A (phosphodiesterase 2A)
- RGS16 (regulator of G protein signaling 16)
- SNCA (synuclein alpha)
- GPRASP1 (G protein-coupled receptor associated sorting protein 1)
- MRAP2 (melanocortin 2 receptor accessory protein 2)
- GRK2 (G protein-coupled receptor kinase 2)
- RGS5 (regulator of G protein signaling 5)
- PDE3A (phosphodiesterase 3A)
- PPP3CA (protein phosphatase 3 catalytic subunit alpha)
- SH2B3 (SH2B adaptor protein 3)
- MRAP (melanocortin 2 receptor accessory protein)
- ADRB2 (adrenoceptor beta 2)
- SLIT3 (slit guidance ligand 3)
- RGS18 (regulator of G protein signaling 18)
- ARRB2 (arrestin beta 2)
- RPGRIP1L (RPGRIP1 like)
- INPP5A (inositol polyphosphate-5-phosphatase A)
- CXCL8 (C-X-C motif chemokine ligand 8)
- RNF113A (ring finger protein 113A)
- RGS17 (regulator of G protein signaling 17)
- BICD1 (BICD cargo adaptor 1)
- RGS14 (regulator of G protein signaling 14)
- ACKR5 (atypical chemokine receptor 5)
- RGS19 (regulator of G protein signaling 19)
- ARRB1 (arrestin beta 1)
- RGS13 (regulator of G protein signaling 13)
- RGS21 (regulator of G protein signaling 21)
- ADA (adenosine deaminase)
- RGS1 (regulator of G protein signaling 1)
- SLIT2 (slit guidance ligand 2)
- PADI2 (peptidyl arginine deiminase 2)
- PALM (paralemmin)
- PLEK (pleckstrin)
